antibacterial innate immune response
Homo sapiens, Harmonizome dataset GO Biological Process Annotations 2025

Link: http://amigo.geneontology.org/amigo/term/GO:0140367
Set type: biological process
Association: gene-biological process associations from curated gene annotations
Measurement: association by literature curation

Genes (10):
- MPEG1 (macrophage expressed 1)
- NFKB1 (nuclear factor kappa B subunit 1)
- SLC15A2 (solute carrier family 15 member 2)
- IL33 (interleukin 33)
- DEFB136 (defensin beta 136)
- TFEB (transcription factor EB)
- UMOD (uromodulin)
- RASGRP4 (RAS guanyl releasing protein 4)
- NOD2 (nucleotide binding oligomerization domain containing 2)
- MARCHF2 (membrane associated ring-CH-type finger 2)
